microRNA set: NONMMUG001767
Species: Mus musculus
Database: miEAA, NPInter precursor

microRNAs (1):
- mmu-mir-214
